# miR-181-5p

Organism: Homo sapiens
Source: TargetScan Human 7.2
Method: predicted from conserved seed matches in 3' UTRs; 8mer sites are usually the strongest, then 7mer-m8 and 7mer-A1

Predicted targets whose best site is 7mer-a1 (207):
GJA9, DERL2, PLPP3, ARHGEF37, HIPK1, LGI2, SLC30A1, HOXB8, TUBD1, USP8, PGRMC2, CTNND1, SMAP1, IMPG2, CELSR3, DIP2A, CXXC5, THBS2, GATC, ATG7, TM9SF4, ENSG00000111780, DLG2, MNX1, SPTY2D1,
SIX4, ERG, MGA, ENSG00000273217, TMEM178B, IQSEC2, RASA2, BICDL1, APLP2, EPC1, EMX2, UBR2, CDC5L, NBEA, ANKFY1, MAPRE2, CDK8, SLC35F3, ATP8B2, SERTAD2, ZBTB8B, SLC25A12, UNKL, TBX18, PANK3,
SLITRK4, MOB3B, TRPM7, NMT1, GABRB1, BAZ1A, YWHAZ, ARF3, MARCKS, FMR1, BCL6, CALR, POLA1, LRP4, PKN2, ZNF536, HMGB1, MYCBP, MAEA, CSTF3, PROX2, MBD2, SHROOM3, HNRNPK, MCL1,
MYCBP2, RALBP1, ZCCHC14, LRRFIP1, SCML2, FBXO48, FRYL, TMEFF1, STAU1, SGTB, SLMAP, MAP4K4, YTHDC1, EYA3, GRID1, LUZP1, SAMD12, GRM7, ELN, TPST2, IQGAP2, USP15, PPP2R2C, RIMKLB, BMF,
WNT9A, HMX1, BCL9, SOCS3, PHF2, SIM1, SNAI2, SRGAP1, GNAO1, FAM89A, CRYBG3, C6orf89, ERF, EPHA7, ASIC1, TBC1D2B, STK10, CDC27, MAPK8, NRP1, XRN1, WWC2, FLJ00104, PDCD4, TOR1AIP2,
NOG, SOCS2, HNRNPA0, NAB1, BNC2, RAPGEF2, DRAM1, SSBP2, ZFAND5, CDK17, BTG2, ATP8B1, CUL4A, DCBLD2, RAB3IL1, TEAD1, NKRF, LNX2, VGLL4, MITF, EGR1, AP1AR, DMTN, STIM2, CHD1,
HNRNPH1, TRANK1, DUSP6, WSB2, HSPA5, L1CAM, RFX3, SACM1L, HEXIM1, PHIP, RAB3GAP2, BCR, PAFAH1B1, TMEM132D, DUSP10, HDAC9, KREMEN1, YY1, GLCCI1, KLHL14, AHNAK, DEK, ADAT2, PDHX, SMG7,
MEX3A, ARL3, EML1, PKDCC, TAFA2, HOMER1, ZEB1, TGFBR3, GDPD1, LRIG2, TTC39A, UGCG, SPAG9, MSANTD3-TMEFF1, TIAL1, RCAN3, HIPK2, GMFB, STXBP6, IGF2BP3, CARD10, ACVR1C, FGFR3, PGM2L1, MGAT2,
RASL10B, YOD1, AFAP1, CAMSAP2, CYLD, KCMF1, WNK3

Predicted targets whose best site is 7mer-m8 (608):
AAK1, ABHD13, ABI1, AC012215.1, ACSL6, ACTA2, ACTRT3, ACVR2A, ADAMTS1, ADARB2, ADCY9, ADGRB3, AFF1, AFTPH, AGO4, AK3, AKAP5, AKIRIN1, AL590483.1, ANAPC16, ANKRD13C, ANKRD50, ANXA11, AP5M1, ARHGEF3,
ARID2, ARIH1, ARL1, ARL5A, ARNT2, ARRDC3, ASXL3, ATF2, ATG2B, ATMIN, ATP11A, ATP11C, ATP1B1, ATP2A2, ATP8A1, ATRNL1, ATXN1, AVL9, B3GALT1, B3GNT4, BAAT, BACH2, BAZ2A, BEND4, BMPR2,
BPTF, BRD1, BRWD1, BTBD3, C1GALT1, C8orf44-SGK3, CACNA2D1, CACNA2D2, CALM1, CAMK2G, CAMSAP1, CAND1, CBFA2T2, CBX5, CBX8, CCAR1, CCDC6, CCDC85A, CCDC92, CCN1, CCNB1, CCNQ, CD163, CDH8, CDKL2,
CDS2, CENPO, CEP135, CHCHD4, CHD7, CHD9, CHMP3, CHRM3, CKAP4, CLCC1, CLMN, CLOCK, CMPK2, CNNM2, CNOT1, CNOT2, CNTNAP2, COL16A1, COL5A1, COLQ, CORO1C, CPEB4, CREBL2, CREBZF, CRISPLD1,
CSNK1A1, CSNK1G1, CSNK1G3, CTDSPL, CTTNBP2NL, CUL3, CUL5, CXADR, CYP26B1, CYRIA, DAZAP2, DCLK1, DCUN1D1, DDX5, DDX52, DEPTOR, DESI2, DGCR2, DIP2B, DIP2C, DIXDC1, DLGAP2, DMXL2, DNAJB1, DNAJB14,
DNAJC21, DNAJC5, DNAL1, DOCK10, DOCK4, DOCK7, DPP6, DPYSL2, DR1, DRD1, DTNA, DUSP5, DYNC1LI2, DYNLL2, DYRK2, E2F7, EEIG1, EIF4A2, ELAPOR2, ELAVL2, ELAVL4, ELP4, EMC1, EMSY, EN2,
ENOX2, ENPP1, ENSG00000249967, ENSG00000258311, EPB41, EPHA4, EPN2, ERI1, ERLIN2, EVX1, EVX2, EXO1, EXOSC2, EXT1, F2R, FAF1, FAM135A, FAM13B, FAM171A1, FAM216B, FAXC, FBXL17, FBXL3, FBXO11, FBXO34,
FHIP1A, FHIP1B, FKBP1A, FMNL2, FNDC3A, FNDC3B, FOS, FOXB1, FOXK1, FOXP1, FOXP2, FRS2, FSD1L, FSTL1, FTO, G3BP2, G6PC3, GABRA4, GAPVD1, GAS7, GCNT2, GDI1, GFPT1, GHITM, GID4,
GLIS3, GNAQ, GNG2, GOT2, GPBP1, GPCPD1, GPR180, GRIA2, GRIK2, GRK2, GRM1, HAND2, HAPLN1, HAUS3, HEPHL1, HGF, HINT3, HMGB2, HOXB4, HOXB5, HS3ST3A1, HS6ST1, HTR2C, IARS2, IGDCC3,
IGSF11, IL1A, IL1RAPL1, IL6ST, ING5, INHBA, INO80, INPP5A, INPP5E, IPO5, IPPK, IQCJ-SCHIP1, ITGA6, ITGB8, JADE2, JARID2, JCAD, KARS1, KAT2B, KAT7, KCNA4, KCNC2, KCNJ15, KCNK10, KCNK12,
KCTD10, KCTD16, KDM5A, KIF3A, KLF3, KLF7, KLHL3, KLHL5, KMT2E, KPNA1, KPNA4, KRABD4, KSR1, LAMC1, LBR, LCOR, LHX9, LIN28B, LIN7C, LMO1, LMO3, LMTK2, LPP, LRP12, LRP6,
LRRC8D, LRRN1, MAB21L2, MADD, MAGOHB, MAP1A, MAP2K1, MAP3K2, MAP3K8, MAP3K9, MAPK1, MAPT, MARCHF6, MBLAC2, MBNL1, MBOAT1, MBTPS2, MED12L, MEF2A, METAP1, MEX3B, MFAP3L, MINAR1, MIP, MKNK2,
MLEC, MLF1, MLXIP, MME, MMP14, MOSPD1, MSI1, MSI2, MSL2, MTCL1, MTF1, MTF2, MTMR10, MTMR12, MTMR9, MTX3, NAA20, NAALADL2, NCALD, NDRG2, NDRG4, NFAT5, NFIB, NIPBL, NKAP,
NLK, NME1, NMT2, NOL4, NPTN, NPTXR, NR3C1, NR4A3, NRAS, NREP, NSG1, NSMAF, NUFIP2, NWD2, ONECUT2, ONECUT3, OSBPL8, PACS2, PAK4, PAK5, PAN3, PAPOLG, PAQR3, PARP2, PAWR,
PBX1, PBX3, PCNP, PCSK1, PDAP1, PDE10A, PDE5A, PDGFRA, PDIA6, PDIK1L, PDK4, PDPK1, PDXDC1, PHACTR2, PHF3, PHOX2B, PIAS1, PICALM, PIK3C2A, PIK3CB, PIK3R3, PJA2, PKNOX1, PKP2, PLA2G4A,
PLAG1, PLEKHA3, PLPPR4, PLXNC1, PNRC1, PODXL, POM121C, PPP1CB, PPP2R5E, PPP3R1, PRDM1, PRICKLE2, PRIMA1, PRKAR2A, PRKCE, PRKG1, PRKN, PROSER1, PSD3, PSPC1, PTEN, PTGR2, PTPN9, PTPRE, QDPR,
RAB11A, RAB3C, RAB3IP, RABGEF1, RAD21, RAD23B, RALGAPA2, RAN, RANBP3, RAP1B, RASSF2, RASSF6, RASSF8, RBAK, RBM22, RBM26, RBM27, RCN2, RCOR1, RECK, RESF1, RFX2, RGMA, RMND5A, RNF103-CHMP3,
RNF125, RNF141, RNF145, RNF146, RNF152, RNF32, RNF38, RNF43, RNF8, ROBO2, RORA, RORB, RPN2, RSPO2, RUBCN, RUNX1, SALL3, SAMD4A, SCAI, SCHIP1, SCOC, SECISBP2, SEL1L, SELENOI, SELENOK,
SEMA3C, SEMA4C, SEMA4F, SENP1, SENP2, SEPTIN11, SEPTIN3, SERTAD4, SF1, SFRP4, SGK3, SHC3, SHISAL1, SHOC2, SIAE, SIPA1L1, SIRT1, SIX2, SLC10A7, SLC12A5, SLC16A6, SLC19A2, SLC25A24, SLC25A25, SLC25A4,
SLC25A53, SLC26A9, SLC35A3, SLC35F1, SLC35G1, SLC38A2, SLC6A2, SLC9A6, SLC9A8, SLF2, SLIT1, SLX4, SMAD2, SMAD7, SNAP25, SNN, SNX30, SOCS4, SOS1, SOX5, SOX6, SP1, SPP1, SRCIN1, SRPK2,
SRSF10, SRSF5, SS18L1, ST8SIA3, STAT3, STC1, STOX2, STXBP5, SUSD6, SYNE1, SYPL2, SYT3, TAF13, TAF4, TAF9B, TARDBP, TBC1D1, TBC1D9, TBL1X, TBL1XR1, TBPL1, TCERG1, TCF7L2, TDRD6, TENT5C,
TFAM, TGFBR2, TGIF2, THAP1, THBS4, TM9SF3, TMCC1, TMEM106B, TMEM134, TMEM151B, TMEM181, TMEM242, TMEM71, TMX3, TNS3, TOPBP1, TOX, TRAK2, TRIM13, TRIM3, TRIP4, TRPM3, TRPV3, TSFM, TTLL7,
TUB, TUBB, TUSC3, TXK, UBA6, UBE2J1, UBE2T, UBE2W, UBE3C, UBN2, UNC5D, USP6NL, USP9X, USP9Y, VCAN, VKORC1L1, WASF1, WASL, WDFY2, WDFY3, WDR37, WHAMM, WIF1, XIAP, YIPF4,
YIPF6, YTHDF2, YTHDF3, YWHAB, YWHAG, ZBTB43, ZC3H6, ZDHHC3, ZFHX3, ZFHX4, ZFP30, ZFX, ZIK1, ZKSCAN1, ZNF200, ZNF207, ZNF236, ZNF24, ZNF256, ZNF292, ZNF33B, ZNF394, ZNF426, ZNF487, ZNF613,
ZNF652, ZNF654, ZNF697, ZNF772, ZNF780B, ZSCAN12, ZSWIM1, ZZZ3

Predicted targets whose best site is 8mer (554):
LIF, TENT4B, PCDHA13, NUCKS1, ANKRD44, SLC4A10, CD4, PALM2, B4GALT1, RIN2, NRXN1, ATM, ECT2L, GREB1L, BEND3, ZBTB7A, COPS2, NIPAL4, XPO7, PNRC2, TNFRSF11B, ZNF562, GIGYF1, IPMK, TTBK1,
MELK, ZBTB4, RASAL2, PAX5, C1orf50, PTPN4, CPNE2, MBNL2, LGALSL, RLF, ETS1, ZNF655, TRNP1, PCDHA6, SERPINE1, RAB8B, LPCAT1, CECR2, NPEPPS, CBFA2T3, ACAP2, SPECC1L, CPT1A, ADAMTSL1, QSER1,
TOGARAM1, SH2B3, USP42, KATNBL1, FBXO45, ZNF471, PCDHA11, PI4K2B, GPSM1, CDYL, ST8SIA4, LEMD3, OGT, PHLDA1, SLC16A7, UBP1, KITLG, PCDHA5, PCDHA2, DNAJA4, GPD1L, ATP2B1, DDIT4, QKI, CTIF,
USF3, DERL1, OTULIN, CDX2, PCDHA12, ZNF23, CARD11, ZNF597, ACAN, LRRC32, GCNT4, CLASP1, EED, CLIP1, SLC44A1, TLK2, PLXDC2, CCNK, HTT, HECA, DSC1, RBM47, ZFP62, E2F5, EXOSC3,
ZNF266, HLTF, PURB, GRM5, ZNF449, SLC7A11, HYCC2, ARSJ, ASAH2B, JAZF1, KLHL2, KCNQ5, CHURC1, HOXA1, SMCO1, CCNG1, ZMYND11, ASTN1, NEK7, FNIP2, SPRY4, PET117, MED8, AFG3L2, PDE3A,
METAP2, PROX1, MAPK1IP1L, ZNF514, MIDEAS, GAD2, EVI2A, PCDHA3, NLN, CCDC117, ZFP69B, POU2F1, ZNF470, ANP32A, CCNJ, TMEM131, HECW2, NUP155, KRAS, NKAIN2, ZFP1, MAP3K10, AP1S3, MBOAT2, TMEM94,
TGFBR1, HYOU1, BAZ2B, KMT2A, WSCD2, ZDHHC21, CREB1, TULP4, TMED4, TMEM165, PHC3, NMNAT2, RNF217, SIN3B, NUDT21, ENTPD6, PGR, RAB27B, ZNF667, PLEK, CEP350, TNIK, CPOX, HDIP1, SYNPR,
ANKRD52, CBX7, DDX3Y, LCLAT1, CALCR, ARFGEF3, PTBP2, CPSF6, MIGA2, HOXA11, NEURL1B, RSF1, UNC5A, MARK1, ABI3BP, CLVS1, TBC1D24, KLF15, CHMP1B, SLC2A3, CBLB, UBE2N, ADAM11, MINK1, ATP2B2,
ZNF302, PPP6C, TBC1D14, TRIM71, SCD, PLAU, NOVA1, NOTCH2, PPARA, GNB4, PHTF2, KLHL29, GSKIP, CRPPA, CAMKK1, ADAMTS5, TIMP3, PRPF40A, KIF3B, LIN28A, RBBP7, ETNK1, GALNT4, TNFAIP1, RNF144B,
MAN2A1, NAA15, HIC2, CNKSR3, LOX, HCN2, BCL2, POC1B-GALNT4, VANGL1, FAM3C, SIK3, FNBP4, NR2C2, AMER2, SLC35E1, NFATC2IP, IGF2BP2, PRDM4, SHE, ZNF594, APOO, MCUR1, SUDS3, MAP1B, CCNDBP1,
UBE2D3, IRS2, TMEM127, PRLR, SLC25A36, PHLPP2, TNF, SSX2IP, RLIM, LRBA, BAG4, RASSF1, TRIM2, ZNF136, FLT1, KIAA1549L, PCDHA10, ANKRD33B, CDON, ETV6, GRB10, TRERF1, NR1D2, TAOK1, TXNDC12,
PCDHA1, TMEM87B, RFTN2, SLITRK3, SLC8A1, TRRAP, NR6A1, ZFAND6, ATXN3, SLITRK1, BIRC6, CNR1, PCDHAC1, POLQ, GSE1, ILF3, PPP1R2, STRN, KMT2C, SEMA4G, SRSF7, ZBTB41, OSBPL3, UBE2B, PPP1R12B,
ZNF618, KANK1, ZNF699, DDX3X, OTOGL, GABRQ, MYBL1, RALGAPB, ERMN, ZNRF2, PITPNB, NEXMIF, DNAJC13, MAP3K3, SLC2A14, GUCY1A2, ADO, LLPH, BMP3, CD2AP, PLCL2, ZDHHC7, PALS1, CLUH, ERO1A,
TADA2B, TMEM132B, FBXO41, ADARB1, SOWAHA, RTKN2, MYO1E, GABRA1, HEY2, AKT3, ATL3, IPO8, CCL8, CEP97, ACER3, TTC39B, TBC1D4, ATXN7, NAA50, SBNO1, ZFP36L1, CD69, CASP10, PHACTR4, CDC42BPA,
ESD, RBM25, MPP7, PPP1R3B, SESN3, PNISR, HOXC8, CARM1, SPIRE1, PCDHA8, PCDHAC2, THRA, MEGF9, KLHL36, CPD, NACC2, EPC2, MED26, MTPN, ESM1, GALNT16, PAFAH1B2, RNF169, MB21D2, BCL2L11,
PEAK1, GATA6, FBXO33, DCAF16, CAPRIN2, AP1G1, PCDHA7, SALL4, SLC9A3-OT1, CAMTA2, HS2ST1, SLC26A4, YLPM1, USP33, XYLT1, WNK1, ZBTB20, SAMHD1, ASAH2, ZNF704, KLF6, FIGN, SLA, DORIP1, PRRC2C,
MECP2, NUS1, ZNF300, ZNF268, FGD4, VCAM1, KLHL15, KRT222, RNF34, LIMCH1, ZEB2, GLB1L, CNOT6L, ZFP14, ESR1, PPFIA1, LARP4, TNRC6B, PARM1, APBA1, CREBRF, KCNJ10, PAM, PPP1R3E, OTUD4,
FHDC1, S1PR1, BCLAF1, ZNF283, KCNH1, ASXL2, ZNF280B, INO80D, TMEM47, HMBS, DCLK3, TAB3, CHIC1, LPCAT2, SRSF11, SFMBT1, PCDHA9, TMF1, PAX9, TBCEL, ZFP36L2, RNF182, ZNF800, C2CD5, SVIP,
ENAH, PCDHA4, RAB30, KLHL42, VHL, LYRM1, PDCD6IP, PPIP5K2, ZNF791, ITSN1, USP47, PSAP, ZIC2, CDC73, SEC24C, HIPK3, C6orf62, HSP90B1, TNS1, MFSD6, SEPTIN8, RNF150, FHAD1, ZFP82, RPS6KB1,
HOXD1, ABTB2, MID2, HLF, TNPO1, MIER3, FAM222B, BLOC1S6, GCC2, ENSG00000256825, SRGAP2, HNRNPR, PIP4K2B, CSRNP3, ZNF781, ANK1, ZBTB34, NKX3-2, PTBP3, GMPS, RAB11FIP2, KCNN3, ITGA1, CCP110, PPP4R2,
GRIK3, PUM1, LMBRD2, ACVR2B, CRIM1, CBX4, MCC, ZIC3, RPS6KA6, TMEM64, RALA, KPNB1, SIPA1L2, ZNF788P, THRB, MTURN, DNAJC3, EPB41L3, YTHDC2, NCOA2, C2orf69, NFATC2, CNKSR2, AGFG1, HCN1,
ADAMTS18, TANC2, GPR137C, RPS6KA3, GOLGA1, ZNF286B, WDR82, PTGR3, SUGT1, NEGR1, CNTN4, LPGAT1, UNC80, MAMDC2, ARF6, TSC22D2, ZNF664, PKNOX2, TMEM135, ZNF397, SLAIN2, PRKCD, EGR3, BRAP, ITGA3,
BHLHE40, GPD2, PLCXD3, SLC25A37
